Organism: Drosophila melanogaster
Source: Gene Ontology annotations
Aspect: biological process
Evidence codes: IBA biological aspect of ancestor; IC inferred by curator; IDA direct assay; IEA electronic annotation; IMP mutant phenotype; ISS sequence or structural similarity

Genes annotated directly (18):
- Arp1 (Actin-related protein 1): involved in, IDA PMID:12857853
- Arp10 (Actin-related protein 10): involved in, IDA PMID:12857853
- CG5359 (uncharacterized protein): involved in, ISS; IBA
- CG7276 (uncharacterized protein): involved in, ISS; IBA
- cpb (capping protein beta): involved in, IC PMID:12857853
- Dhc64C (Dynein heavy chain 64C): involved in, IDA PMID:7962198; IEA
- Dlic (Dynein light intermediate chain): involved in, IDA PMID:18758451; IEA; IBA
- halo (halo): involved in, IMP PMID:14521831
- Khc (Kinesin heavy chain): involved in, IDA PMID:18347333; IDA PMID:19081075; IEA
- Klc (Kinesin light chain): involved in, IDA PMID:18347333; IBA
- Klp61F (Kinesin-like protein at 61F): involved in, IDA PMID:8589456; IEA
- Klp68D (Kinesin-like protein at 68D): involved in, IMP PMID:7525600; IEA; IBA
- neb (nebbish): involved in, IEA; IBA; ISS PMID:9396743
- robl (roadblock): involved in, IDA PMID:10402468; IEA; IBA
- robl22E (robl22E): involved in, IEA; ISS; IBA
- robl37BC (robl37BC): involved in, ISS; IBA
- robl62A (robl62A): involved in, IEA; ISS; IBA
- sw (short wing): involved in, IDA PMID:18758451; IEA

Genes annotated directly: involved in, IEA; IBA (18):
- cmet (CENP-meta)
- Khc-73 (Kinesin heavy chain 73)
- nod (no distributive disjunction)
- Kif19A (Kinesin family member 19A)
- Klp31E (Kinesin-like protein at 31E)
- Klp59C (Kinesin-like protein at 59C)
- cos (costa)
- CG10834 (uncharacterized protein)
- Sdic2 (Sperm-specific dynein intermediate chain 2)
- sub (subito)
- Klp59D (Kinesin-like protein at 59D)
- Klp10A (Kinesin-like protein at 10A)
- CG31275 (uncharacterized protein)
- cana (CENP-ana)
- Sdic1 (Sperm-specific dynein intermediate chain 1)
- pav (pavarotti)
- Klp54D (Kinesin-like protein at 54D)
- Sdic4 (Sperm-specific dynein intermediate chain 4)

Genes annotated directly: involved in, IEA (26):
- Klp3A (Kinesin-like protein at 3A)
- Dhc62B (Dynein heavy chain at 62B)
- kl-5 (male fertility factor kl5)
- CG3339 (uncharacterized protein)
- Dnah3 (dynein, axonemal, heavy chain 3)
- btv (beethoven)
- Dhc1 (Dynein heavy chain 1)
- Dhc93AB (Dynein heavy chain at 93AB)
- SdicC (Sperm-specific dynein intermediate chain C)
- Dhc16F (Dynein heavy chain at 16F)
- unc-104 (uncoordinated-104)
- SdicB (Sperm-specific dynein intermediate chain B)
- kl-3 (male fertility factor kl3)
- Klp64D (Kinesin-like protein at 64D)
- CG9068 (uncharacterized protein)
- kl-2 (male fertility factor kl2)
- Dhc98D (Dynein heavy chain at 89D)
- Dhc36C (Dynein heavy chain at 36C)
- SdicA (Sperm-specific dynein intermediate chain A)
- ncd (non-claret disjunctional)
- Sdic3 (Sperm-specific dynein intermediate chain 3)
- Klp98A (Kinesin-like protein at 98A)
- Klp67A (Kinesin-like protein at 67A)
- CG32318 (uncharacterized protein)
- Kif3C (Kinesin family member 3C)
- sac (sterile affecting ciliogenesis)

Genes annotated directly: involved in, IBA (7):
- CG10822 (uncharacterized protein)
- CG12836 (uncharacterized protein)
- CG14763 (uncharacterized protein)
- CG16837 (uncharacterized protein)
- Dlc90F (Dynein light chain 90F)
- Kap3 (Kinesin associated protein 3)
- robls54B (roadblock similar 54B)

Shown not to apply (1):
- CG14535 (uncharacterized protein): involved in, ISS

Further genes annotated to more specific terms (170):
CG6980, CG17687, CG17118, tctn, Oseg2, CG13502, CG32137, CG14043, Mis12, IFT43, IFT52, Blos1, CG13531, CG16719, Zmynd10, Oseg4, lobo, alphaTub84D, cpa, DCTN5-p25, syd, TTLL1B, CG13032, Nuf2, Dnaaf5,
futsch, Lsd-2, SAK, CG3085, DCTN3-p24, Snapin, nsr, Fmr1, g, DCTN2-p50, Cby, Mst84Da, Cep135, nudE, Oseg5, CG6614, CG34124, Cluap1, TTLL3B, Vap33, CG14325, tous, nompB, CG9222, CG12395,
Mst84Dd, Rsph4a, nmdyn-D6, Dic61B, bdl, CG34297, pk, CG6652, Oseg6, Bug22, Dnai2, Atg1, CG3769, Rab1, CG13855, Tektin-C, Pkd2, DCTN4-p62, CG42366, TTLL1A, hmw, CG10859, Sac1, TTLL3A, stai,
unc, CG10681, Spc25, CG32820, Ttc30, BORCS6, CG13901, IFT46, Dpy-30L2, Dnaaf4, Mst84Dc, BORCS7, CG42837, ana1, CG32590, CG13930, gudu, DCTN6-p27, CG33490, Aplip1, Dnaaf3, CG30268, asl, didum, 14-3-3epsilon,
Arl8, Cln3, Mst84Db, CG14339, fry, Blos3, Unc-76, spas, l(2)41Ab, BORCS5, Tektin-A, rempA, Sec5, CG30275, CG9313, ATP6AP2, Ntl, Dnali1, Marf, B9d2, IFT20, CCDC151, IFT57, Kmn1, Lrrk,
orb2, CG7744, asun, DCTN1-p150, Pink1, BicD, CG32819, egl, CG13202, trc, Dred, milt, Oseg1, Kmn2, Ttc26, dila, CG15547, JYalpha, CG15701, Lis-1, mmm, klar, Blos2, Vamp7, CG33489,
Rsph9, CG1571, Ccdc39, CG13074, stau, Miro, Ndc80, htt, IFT54, CG32086, CycB, jar, CG8004, Liprin-alpha, fh, Gas8, fu, Mob4, CG17450, dop

GO term: microtubule-based movement
A microtubule-based process that results in the movement of organelles, other microtubules, or other cellular components. Examples include motor-driven movement along microtubules and movement driven by polymerization or depolymerization of microtubules.
Identifier: GO:0007018
Parent terms: is a microtubule-based process
Child terms with annotated genes: cilium movement (92); transport along microtubule (107); establishment of mitochondrion localization, microtubule-mediated (15); microtubule sliding (8); chromosome movement towards spindle pole (9)
